Organism: Xenopus tropicalis
Source: Alliance of Genome Resources disease annotations
Evidence codes: IEA electronic annotation

Associated genes (1):
- cib2 (calcium and integrin binding family member 2): implicated via orthology, IEA based on CIB2 (Hsa), Cib2 (Mmu)

Disease: autosomal recessive nonsyndromic deafness 48
An autosomal recessive nonsyndromic deafness that has material basis in mutation in the CIB2 gene on chromosome 15q25.
Identifier: DOID:0110505
Synonyms: autosomal recessive deafness 48; AUTOSOMAL RECESSIVE NONSYNDROMIC HEARING LOSS 48; DFNB48
Parent terms: is a autosomal recessive nonsyndromic deafness
